16423883-Table2
Homo sapiens, Harmonizome dataset GeneSigDB Published Gene Signatures

Study: PMID:16423883
Link: http://genesigdb.org/genesigdb/signaturedetail.jsp?signatureId=16423883-Table2
Set type: PubMedID
Association: gene-PubMedID associations by PubMedID of publication reporting gene signature
Measurement: association by data aggregation

Genes (43):
- ACSL4 (acyl-CoA synthetase long chain family member 4)
- AGL (amylo-alpha-1,6-glucosidase and 4-alpha-glucanotransferase)
- ALDOA (aldolase, fructose-bisphosphate A)
- ANAPC2 (anaphase promoting complex subunit 2)
- BPGM (bisphosphoglycerate mutase)
- BTG2 (BTG anti-proliferation factor 2)
- CA5A (carbonic anhydrase 5A)
- CALM2 (calmodulin 2)
- CASP7 (caspase 7)
- CASP8 (caspase 8)
- CBX4 (chromobox 4)
- CDKN1A (cyclin dependent kinase inhibitor 1A)
- CUX1 (cut like homeobox 1)
- DBP (D-box binding PAR bZIP transcription factor)
- EGR1 (early growth response 1)
- ELK1 (ETS transcription factor ELK1)
- ERBB3 (erb-b2 receptor tyrosine kinase 3)
- ERCC3 (ERCC excision repair 3, TFIIH core complex helicase subunit)
- ESRRA (estrogen related receptor alpha)
- FGF18 (fibroblast growth factor 18)
- FOS (Fos proto-oncogene, AP-1 transcription factor subunit)
- GYG1 (glycogenin 1)
- HIF1A (hypoxia inducible factor 1 subunit alpha)
- IL1RN (interleukin 1 receptor antagonist)
- JUNB (JunB proto-oncogene, AP-1 transcription factor subunit)
- LIAS (lipoic acid synthetase)
- LPIN1 (lipin 1)
- MAPK3 (mitogen-activated protein kinase 3)
- MYC (MYC proto-oncogene, bHLH transcription factor)
- NELFCD (negative elongation factor complex member C/D)
- NFIB (nuclear factor I B)
- NFIX (nuclear factor I X)
- PDCD2 (programmed cell death 2)
- PHB2 (prohibitin 2)
- PKM (pyruvate kinase M1/2)
- PLCD1 (phospholipase C delta 1)
- PMM2 (phosphomannomutase 2)
- PPARG (peroxisome proliferator activated receptor gamma)
- PSMG2 (proteasome assembly chaperone 2)
- PTGES2 (prostaglandin E synthase 2)
- RB1 (RB transcriptional corepressor 1)
- STAG2 (STAG2 cohesin complex component)
- THPO (thrombopoietin)
